Organism: Homo sapiens
Source: miEAA, NPInter precursor

microRNAs (4):
hsa-mir-107 hsa-mir-29c hsa-mir-6807 hsa-mir-194-2

microRNA set: C11orf24
